DisGeNET Gene-Disease Associations
Organism: Homo sapiens
Source: Harmonizome
Gene-disease associations sourced from curated repositories, GWAS catalogues, animal models and the scientific literature

CHD7 (Chromosome 8, Trisomy 8Q)
COX8A (Multicystic Mesothelioma, Benign)
CD19, EGFR (Chromosome 7 Ring Syndrome)
TPM2 (Cap Myopathy 2)
CHD2, CHD7, SEMA3E, TP53 (Familial Charge Syndrome)
ROM1 (Pyogenic Arthritis Of Hip)
FLT1, IGF2, KDR, NAB2, STAT6 (Pleural Solitary Fibrous Tumor)
FIG4 (Polymicrogyria, Bilateral Occipital)
POMC (Septic Sacroiliitis)
PTH1R (Tooth Ankylosis; OMIM mapping confirmed by DO. [LS]. (Human Disease Ontology, DOID_12661))
FLCN (Large Intestinal Polyposis; The presence of multiple polyps in the large intestine. (Human Phenotype Ontology, HP_0030255))
ALDH6A1, HIBADH (3-Hydroxyisobutyric Aciduria)
G6PD (Acute Intravascular Hemolysis)
COL2A1 (Splayed Epiphyses; Flaring (widening) of the epiphysis. (Human Phenotype Ontology, HP_0200003))
COL17A1, DKC1, NHP2, NOP10 (Pterygium Of Nail)
SMUG1, TNF (Lipoid Dermatoarthritis)
LTBP3 (Congenital Scoliosis Due To Bony Malformation)
KIF5B, SDHB, SGSM3, SST (Malignant Neuroendocrine Tumor)
CDC73 (Cystic Parathyroid Adenoma, Somatic)
ANP32B, PLA2G1B, PLB1, TNFSF13, YWHAZ (Membranous Lupus Nephritis)
MECP2 (Rett Syndrome, Zappella Variant)
CD99, EWSR1, MYOD1, SMARCB1 (Extrarenal Rhabdoid Tumor)
ATRX, GFAP, IDH1, TP53 (Glioneuronal Tumor With Neuropil-Like Islands)
CYP11A1 (Midshaft Hypospadias)
CCN1, NTF3 (Asd Ii)
MT-CO1, MT-CO2, MT-CO3, MT-ATP8 (Abnormal Aortic Valve Physiology)
TPM2 (Cap Myopathy, Tpm2-Related)
DCN, FBN1, FBN2 (Neonatal Marfan Syndrome)
DISC1 (Severe Recurrent Major Depression)
C3, CRP, HAMP, HTR1A, IL6 (Sle Flare)
